abnormal vacuole fusion
Schizosaccharomyces pombe, PomBase single-locus phenotype annotations

A cellular process phenotype in which vacuole fusion, the merging of two vacuole membranes to form a single vacuole, is abnormal.

Identifier: FYPO:0006057
Synonyms: abnormal homotypic vacuole fusion; abnormal vacuole fusion, non-autophagic
Parent terms: is a abnormal cellular process
Child terms with annotated genes: abnormal vacuole fusion during vegetative growth (13); abnormal vacuole fusion during sporulation (1)

Genes whose perturbation gives this phenotype (1):
- vps1 (dynamin family protein Vps1): vps1delta (deletion, microscopy) PMID:19643199

Further genes annotated to more specific terms (14):
- did4 (ESCRT-III subunit protein DID4)
- dot2 (ESCRT-II subunit protein Dot2)
- mug27 (protein kinase Mug27/Slk1)
- sst4 (ESCRT 0 complex subunit sst4)
- vam6 (guanyl-nucleotide exchange factor Vam6)
- vps17 (retromer complex subunit Vps17)
- vps20 (ESCRT-III subunit protein VPS20)
- vps25 (ESCRT-II subunit protein VPS25)
- vps32 (ESCRT-III subunit protein Vps32)
- vps33 (tethering complex ATP-binding subunit VPS33)
- vps36 (ESCRT-II subunit protein VPS36)
- vps5 (retromer complex subunit Vps5)
- vps901 (guanine nucleotide exchange factor Vps901)
- ypt7 (GTPase Ypt7)
